Organism: Saccharomyces cerevisiae
Source: YeastEnrichr library GO Biological Process 2018
Set type: genes annotated to a Gene Ontology biological process

Genes (32):
APL3, APL5, APS2, BPH1, BUB2, CDC50, DID2, DID4, DNF1, DNF2, DNF3, ECM21, ECM30, EMP24, LDB19, PEP12, PIR1, RET3, RIC1, ROG3, SEC27, SEC31, SFH5, SLO1, TEM1,
USO1, VAM7, VPS35, VPS41, YPT1, YPT6, YPT7

Gene set: VAM3
